# ZNF24 (zinc finger protein 24)

Organism: Homo sapiens
Source: ChEA3 tissue library, heart
Content: genes co-expressed with the factor in samples of this tissue

Co-expressed genes (300):
C2CD5, KLHL8, TFCP2, CLCC1, ZNF738, FYRD1, PARP2, TEX9, MTERF4, ZNF620, AFAP1L2, SPG21, MOB4, ARMC10, DYNC1LI1, GINS4, SLC67A2, RILPL2, PBLD, RP5-1000K24.2, VNN3P, RABL2A, RP9P, IGSF9, RAB3IP,
AMD1P4, CDK20, BEND4, AL354828.1, TNPO1P1, MUC4, TMEM232, SLC9B2, SLC25A18P1, TPTE, ATXN3L, HPN, ZNF575, CLN3, MTMR3, ARFRP1, HERC2P4, CYTIP, IGHG1, TSLIG3C, SLC38A6, RAF1, CDK10, TMEM231, BUD23,
TUFT1, TMUB2, SNAPC1, SUPT16H, RAP1B, ZNF875, TLR5, ATG10, STK11, RPS3A, MRPS7, PIGL, ASNS, SMG1, CLDN11, ARPC5, PLEK, SNRNP70, VEGFA, AKNA, RBM27, KLHL23, RBM38, CCNT2, CASD1,
KPNA5, INTS2, ETNK1, LRPPRC, FAM135A, ZBTB10, SMAD5, ATL2, ZNF138, NUDT21, SP4, ICE2, U2SURP, MIB1, ARHGAP12, SELENOI, PANK3, ZNF644, ANGEL2, WDR35, ZBTB6, ZNF678, RSBN1, ZNF33A, ZNF518B,
PMS1, GPBP1, RBAK, SORL1, RNF138, RFX3, ZNF770, LIFR, KIAA1143, ZNF606, SNRNP48, HBB, ZMYM1, PTBP2, FAM169A, ARL5B, SOD2, CEP162, LRRC40, TIA1, MPHOSPH9, ZNF451, IREB2, SLMAP, ELMOD2,
MAPK8, YOD1, BMPR1A, MBTD1, DZIP3, ESCO1, LRP6, PDS5B, SF3B1, RANBP2, ZNF12, TFAM, RLF, ZBTB34, AASDH, SMARCAD1, DCLRE1A, SIKE1, VMA21, NUP58, EXOC5, HACE1, ZFYVE16, MRPL42, CXADR,
FZD3, AGTPBP1, NFX1, THOC1, EPC2, C9orf72, TOP2B, TADA1, IPO7, KLHL15, ZNF254, TMEM106B, RBM26, MARCHF6, DEK, MAGI3, ZSCAN12, ZBTB44, THAP12, MSL2, PABPC1, VPS54, ZDHHC17, N4BP2, UBN2,
LIN7C, PPP4R3A, MANEA, DENND11, SAXO6, ZNF681, BDP1, GCFC2, EIF4B, USP1, FANCL, ZFP62, MLH3, DENND4C, MIS18BP1, CGGBP1, TPP2, STYX, ZNF480, CEP57, NAA16, NUFIP2, TUT4, AGO4, ARID2,
ABI2, PPP1CC, ZNF737, ZBTB33, CEP290, PAN3, ARL5A, MIER3, RALGPS2, ATF7IP, APPL1, PTAR1, GUF1, RCBTB1, SMAD2, ZNF776, DSC2, SWT1, ADGRL2, ZNF107, KIAA1586, LRRCC1, CPSF6, RP11-382A20.3, HOMER1,
RRP15, DNA2, CENPC, CSRNP3, LTN1, ZFP14, LIN54, ZNF84, SEPTIN14, SLF1, DYRK1A, MAN1A2, TMED8, FUBP1, ZNF443, ZBTB26, KBTBD7, TNKS, NUCKS1, ZNF507, ATE1, SOCS4, ZNF594, REST, KMT5B,
SPATA7, OTUD3, MAP3K2, PRPF39, HAUS6, AGL, ZNF431, ZNF510, THUMPD1, ICE1, ZGRF1, RANBP6, CEP44, QSER1, RPRD1A, TAF9B, MTMR9, ZNF501, MKLN1, PRMT3, XRCC2, ZNF214, SLC25A40, CDKAL1, ZNF33B,
PJA2, TMEM170B, SLK, SUV39H2, RP11-313J2.1, PRP4K, NUP155, TRMT13, GPATCH2, LGR4, SLX4IP, BAG4, NUP160, ADAM22, NBN, PDIK1L, SUDS3, ARPP19, TOPBP1, PKN2, AEBP2, GXYLT1, TRAPPC8, ERI2, ARHGAP5
